# NONHSAG053033

Organism: Homo sapiens
Source: miEAA, NPInter mature

microRNAs (6):
hsa-miR-373-3p, hsa-miR-302b-3p, hsa-miR-302d-3p, hsa-miR-520f-3p, hsa-miR-302a-3p, hsa-miR-372-3p
